Organism: Canis lupus familiaris
Source: Gene Ontology annotations
Aspect: biological process
Evidence codes: IEA electronic annotation

Genes annotated directly: involved in, IEA (6):
ECT2, EXOC7, KIF20B, NUP62, RAB11A, RAB11FIP3

GO term: positive regulation of mitotic cytokinetic process
Any process that activates or increases the frequency, rate or extent of mitotic cytokinetic process.
Identifier: GO:1903438
Synonyms: up regulation of mitotic cytokinetic process; up-regulation of mitotic cytokinetic process; upregulation of mitotic cytokinetic process
Parent terms: is a regulation of mitotic cytokinetic process; is a positive regulation of mitotic cytokinesis
Regulates: positively regulates mitotic cytokinetic process
